Succinate iModulon
Escherichia coli K-12 MG1655, iModulonDB, dataset modulome

Regulator: ryhB+Fur+Fnr+Crp+ArcA
Function: Succinate dehydrogenase/succinate reactions of TCA cycle
Category: Energy Metabolism
Overlap with the known regulon: precision 50%, recall 89%
Method: independent component analysis of an RNA expression compendium
Expression variance explained: 0.78%

Member genes:
- gltA (b0720): citrate synthase [Energy production and conversion]
- sdhC (b0721): succinate:quinone oxidoreductase, membrane protein SdhC [Energy production and conversion]
- sdhD (b0722): succinate:quinone oxidoreductase, membrane protein SdhD [Energy production and conversion]
- sdhA (b0723): succinate:quinone oxidoreductase, FAD binding protein [Energy production and conversion]
- sdhB (b0724): succinate:quinone oxidoreductase, iron-sulfur cluster binding protein [Energy production and conversion]
- sucA (b0726): subunit of E1(0) component of 2-oxoglutarate dehydrogenase [Nucleotide transport and metabolism]
- sucB (b0727): dihydrolipoyltranssuccinylase [Energy production and conversion]
- sucC (b0728): succinyl-CoA synthetase subunit beta [Nucleotide transport and metabolism]
- sucD (b0729): succinyl-CoA synthetase subunit alpha [Energy production and conversion]
- aldA (b1415): aldehyde dehydrogenase A [Energy production and conversion]
- fumA (b1612): fumarase A [Energy production and conversion]
- mglA (b2149): D-galactose/methyl-galactoside ABC transporter ATP binding subunit [Inorganic ion transport and metabolism]
- mglB (b2150): D-galactose/methyl-galactoside ABC transporter periplasmic binding protein [Carbohydrate transport and metabolism]
- mqo (b2210): malate:quinone oxidoreductase [Energy production and conversion]
- mdh (b3236): malate dehydrogenase [Energy production and conversion]
- ybgU (b4735): protein YbgU
